Thrb (thyroid hormone receptor beta)
Mus musculus, RegNetwork

Targets (37):
- Rarg (retinoic acid receptor, gamma)
- Esrrg (estrogen-related receptor gamma)
- Nr4a2 (nuclear receptor subfamily 4, group A, member 2)
- Ncoa1 (nuclear receptor coactivator 1)
- Nr1i3 (nuclear receptor subfamily 1, group I, member 3)
- Nr1d2 (nuclear receptor subfamily 1, group D, member 2)
- Acaca (acetyl-Coenzyme A carboxylase alpha)
- Esr2 (estrogen receptor 2 (beta))
- Nr1d1 (nuclear receptor subfamily 1, group D, member 1)
- Nr2f6 (nuclear receptor subfamily 2, group F, member 6)
- Nr1h3 (nuclear receptor subfamily 1, group H, member 3)
- Vdr (vitamin D (1,25-dihydroxyvitamin D3) receptor)
- Rxrb (retinoid X receptor beta)
- Setdb1 (SET domain, bifurcated 1)
- Ncor1 (nuclear receptor co-repressor 1)
- Rxrg (retinoid X receptor gamma)
- Pparg (peroxisome proliferator activated receptor gamma)
- Nr0b1 (nuclear receptor subfamily 0, group B, member 1)
- Nr2e1 (nuclear receptor subfamily 2, group E, member 1)
- Hnf4a (hepatic nuclear factor 4, alpha)
- Nr5a2 (nuclear receptor subfamily 5, group A, member 2)
- Med1 (mediator complex subunit 1)
- Nr4a1 (nuclear receptor subfamily 4, group A, member 1)
- Nr1h4 (nuclear receptor subfamily 1, group H, member 4)
- Nr2c2ap (nuclear receptor 2C2-associated protein)
- Rorc (RAR-related orphan receptor gamma)
- Siah2 (siah E3 ubiquitin protein ligase 2)
- Nr0b2 (nuclear receptor subfamily 0, group B, member 2)
- Ppard (peroxisome proliferator activator receptor delta)
- Nr5a1 (nuclear receptor subfamily 5, group A, member 1)
- Nrbf2 (nuclear receptor binding factor 2)
- Pik3r1 (phosphoinositide-3-kinase regulatory subunit 1)
- Nr1i2 (nuclear receptor subfamily 1, group I, member 2)
- Cops2 (COP9 signalosome subunit 2)
- Esrrb (estrogen related receptor, beta)
- Rxra (retinoid X receptor alpha)
- Nrip2 (nuclear receptor interacting protein 2)
